Transcription factor: MAFK (MAF bZIP transcription factor K)
Species: Homo sapiens
Database: ChEA3 tissue library, cervix
Content: genes co-expressed with the factor in samples of this tissue

Co-expressed genes (300):
MFSD12 TEKTIP1 MISP DHX37 ULK1 PITPNM1 POLD1 SIK1 INTS1 NCKIPSD SLCO4A1 GTPBP3 TMEM184A CACTIN INPPL1 THOP1 SMARCA4 ZGPAT SF3A2 PACSIN3 ATXN2L PLCD3 CHERP KIFC3 UPF1
ARRDC2 CPNE7 SLC19A1 RASIP1 CRTC1 GATA2 BRPF1 SYVN1 AVPI1 SETD1B CYP2W1 NPEPL1 ARAF ABCD1 MACROD1 RAVER1 PRR14 WIZ EEFSEC OSBP2 DPP7 TMEM86B IPO4 TCOF1 MTA1
BHLHE40 IGHMBP2 HMG20B DVL1 MYC SETD1A GALE XAB2 LRP5 MAP3K10 DENND4B PPAN CC2D1A ADGRE5 BRD4 RHOF IER3 MED12 PEX10 FARSA LIME1 IFRD2 NCLN PTPN23 ZC3H3
TBL3 GMEB2 NPRL3 EFNA1 KIF21B WFIKKN1 EDC3 CCAR2 UHRF1 TM4SF1 PGLS CYBA C8orf58 CDT1 DAZAP1 RPL18A PPP6R1 RPAP1 SEMA3B INF2 RBM10 ZNF598 BAG6 ATAD3A SPPL2B
GRAMD1B HCFC1 DGKZ NOXA1 HOXC10 SYDE1 SIM2 HACL2 RELA AGPAT2 DDX39A TSPAN4 TMEM161A NDUFV1 RPL28 GAA CLUH DOT1L MYBBP1A AMBRA1 ATG2A CAPN15 DOHH RNPEPL1 HGS
GPR137 CCDC97 SLC34A3 NDOR1 DCAF15 FBRSL1 PITPNM2 TCEA2 ARHGEF18 TRMT1 TPRA1 AKAP8 EPN1 NLE1 SPINDOC MED25 UNC13D OTUD5 MGAT4B MLST8 EEF2 BCL3 USP19 ACTMAP MAP1S
SHARPIN PELP1 RNF40 MATK SF1 APEX2 GRB10 FZD10 TMEM259 TRAF2 ATP13A1 POM121 DDA1 KMT5C NSMF PUSL1 SAMD1 EMD PTPRH RIN1 BRAT1 ARHGEF16 PKN3 ENTPD8 TJAP1
TCF3 SCNN1D CDK16 ZNF653 NCOR2 RP4-583P15.15 DDX54 RPS28P7 SLC6A9 THOC6 PHRF1 TCIM BTBD2 TIMM17B EIF3B DHX30 SIN3B CTU2 TYK2 FHL3 MCM2 TAF1C SGTA FA2H SH2B1
POM121C RUSF1 EGFL7 ESRRA AKAP8L SLC16A8 SLC5A11 RNF224 SLC27A3 CHAF1A UBALD1 GPRC5A PTBP1 ELK1 MIB2 CLCN7 NOC4L TRMT61A CRTC2 CLK3 VARS1 PEX6 DUS3L DNM2 NPDC1
WASH7P PFAS EDC4 ZNF787 SOX13 CLASRP POLRMT CSPG5 POLD2 ZNF672 SPAG4 PRSS21 SMOX FPGS KCNAB2 C1orf226 SRCAP UBE2S ABHD16B SOWAHC RNF44 AXIN1 SQSTM1 RCOR2 MEGF6
SHMT2 ABCC3 MBD3 SRMS MRM1 EXOC3 GAL DDIT4 ABTB1 UBQLN4 DNAAF5 C1QTNF12 REXO1 SLX9 IKBKG FOXF2 NLRX1 TSC22D4 TNK1 FSCN2 PIP5K1C NSUN5 KATNB1 FSTL3 MAD1L1
COL4A6 PRCC CCDC86 BRD2 MTG2 NFKBIL1 PRICKLE3 PCIF1 AKAP12 ADARB1 SLC25A6 AC018641.7 TRIM28 RASSF7 USP21 ANAPC2 PC B3GAT3 NKAIN4 CDC37 CIZ1 LONP1 PLIN3 AMDHD1 ZC3H18
